Organism: Mus musculus
Source: singleCellBase
Tissue: Splenocytes

Markers, PMID 32699843 (1):
- Adgre1 (adhesion G protein-coupled receptor E1)

Cell type: Macrophages, Splenocytes
Papers: An Agonistic Anti-CD137 Antibody Disrupts Lymphoid Follicle Structure and T-Cell-Dependent Antibody Responses
